GO term: regulation of voltage-gated calcium channel activity
Species: Rattus norvegicus
Database: Gene Ontology annotations
Description: Any process that modulates the frequency, rate or extent of voltage-gated calcium channel activity.
Identifier: GO:1901385
Synonyms: regulation of depolarization-activated voltage gated calcium channel activity; regulation of depolarization-activated voltage-gated calcium channel; regulation of depolarization-activated voltage-gated calcium channel activity; regulation of voltage gated calcium channel activity; regulation of voltage-dependent calcium channel activity; regulation of voltage-gated calcium ion channel activity
Parent terms: is a regulation of transmembrane transporter activity
Child terms with annotated genes: negative regulation of voltage-gated calcium channel activity (4); positive regulation of voltage-gated calcium channel activity (2)
Aspect: biological process
Evidence codes: ISS sequence or structural similarity

Genes annotated directly (1):
- Hpca (hippocalcin): involved in, ISS

Further genes annotated to more specific terms (6):
Calm3 Calm2 Calm1 Fgf14 Fmr1 Cacnb3
